Organism: Homo sapiens
Source: ChIP-Atlas target genes
Method: ChIP-seq peaks within 1 kb of the transcription start site, averaged over public experiments; at most 1,000 genes are listed

Genes ranked by mean peak score (1000):
SULT1A4, SULT1A3, RABL3, ZNF3, BEND7, ST3GAL5, MCMBP, HAO2, SECTM1, ARRDC3, MAFG, LOXL3, DOK1, RESF1, LBR, CWC27, MRO, IFRD1, PGCKA1, NFIA, TTR, GDI2, GRB10, STYK1, NQO1,
AFF1, GPR146, GNAL, PCNP, APOBEC3A_B, APOBEC3A, OR2F2, SCAND1, TMEM243, GCLM, TXNRD1, RNF5, AGPAT1, SELENOP, TRIM16L, RXRA, AHCYL1, VPS37A, CNOT7, CREBZF, MDC1, MFAP3L, PIK3R1, UNKL, PF4V1,
COX16, IL15, PPP1R3E, FECH, SLC7A11, TMEM37, MAP1LC3B2, DUSP14, SULT1A1, GRHL3, LRRC58, SELENOK, ATG2B, TSHR, SLTM, SNX24, JHY, PCYOX1L, SLC16A6, ARSG, PLEKHG1, MGAT4C, KRT6C, SPOPL, VIM,
ME1, IL4I1, TRPV3, POLR3G, RYR1, PARP1, LOC388282, PRDX1, BLMH, FBXO4, JPT2, CWC25, ABCB6, DCP1A, SPRTN, EXOC8, CXCL13, PI4K2A, NUF2, SEPTIN12, CDK19, GSTA1, SMIM22, COQ8B, MANBA,
TYMSOS, ELF2, FNDC3B, NTNG1, ABLIM1, ALDH1B1, UGT2B7, TRMT112, PRDX5, KEAP1, OR2T10, SULT1A2, WASHC4, LSM8, NPC2, ISCA2, MYOT, LRP1B, TLN2, ADRM1, PSMC5, FTSJ3, SLC7A8, EGLN3, MTRNR2L2,
CPEB4, RASAL1, KAZN, TXN, H4C16, IKBKG, GPSM3, POC5, ANXA11, SQSTM1, TRAFD1, ARHGEF9, EXOC4, NOCT, WDR81, MECOM, MTRNR2L8, H2BK1, OR1J1, SEC14L1, IGF1, WDFY1, PIP4P1, SFXN5, UBOX5,
FASTKD5, MSANTD3, TUBB, CARD8, RFLNA, LACC1, CCDC122, PIR, GSTA2, CLEC7A, CD59, SLC26A1, AMBP, FRMD5, AXIN2, SENP7, HOMER1, AGO3, MKLN1, EEF2, RFFL, GSTA4, SRSF2, MFSD11, ZBTB20,
FKBP9, IDE, SEC24C, RTCA, TCF4, H2BC3, SPIDR, FGF11, ASPA, TM2D2, ADAM9, H4C8, UBE2L6, SLC41A2, KRT39, FBXO40, TALDO1, AHSG, PDE4D, BRD2, SLCO1B3-SLCO1B7, PHKB, ITFG1, NSUN3, DHFR2,
MLH1, EPM2AIP1, GAB3, TFPI2, CCDC126, PRR5, SLC38A9, POLR3E, TRMT1, CCL8, FMN1, NDUFAF4, KLHL32, TRMT5, SLC38A6, TK2, TJP2, RGPD2, LAMC1, HLA-E, TMEM18, KIAA0408, KATNB1, GHITM, NUMA1,
LRTOMT, CC2D1B, DNAJB12, PTGES3, P2RY6, TCAIM, NAA60, SRI, UACA, THUMPD3, TEX19, NEBL, ARL4A, JAML, TEAD1, RGPD1, CNOT10, PSMC2, PSMB5, RNF212B, PUM3, RABGGTA, CAST, AIG1, CLTC,
EEA1, DOHH, GET4, UGT1A1, OSBPL8, PLA2G6, BCKDHB, CASP9, LUC7L, GZF1, HTATIP2, NREP, CKLF-CMTM1, CKLF, OPA3, AEN, MR1, MAD1L1, INSIG2, MREG, VAV3, KLC1, ANXA4, AAK1, ENKUR,
EIF1AY, PAPSS2, FAM219A, DNAI1, PSMB6, INTS10, TREX1, DYNLRB2, MTMR2, OR8D1, RP1, EPRS1, IL6, NUMBL, CD320, WWP2, CLCF1, FBXO16, PRMT5, OSGIN1, NBEAL1, GSTP1, HECW2, AFG2A, NUDT6,
KCNJ12, TCAF2, CSTPP1, PSAP, CAPN2, CASP10, ARL5A, DCDC1, GALNT16, PLA2G4A, FOS, ADRA1A, SLC37A4, ANK1, PSMD1, SS18L2, XPOT, PRR7, INO80, COPS3, RTL10, GNB1L, TAMM41, NR1I2, PSMA3,
GTPBP1, GCNT3, PRPF18, SZT2, MED8, SF3B6, FAM228B, CLCN3, RRM1, GTF2E1, GJA1, LMBR1, QSER1, PPP2R2A, AKR1B10, EIF3A, SUFU, NRDC, TMEM217, TBC1D22B, UROD, HECTD3, PSME3IP1, ZNF516, LYPLA1,
AIFM2, BACH1, METTL1, ZNF484, ALDOA, MRPL35, ARHGEF3, LIMS1, MAPRE2, DCLRE1B, TBK1, AKAP6, OTOA, KY, SLC5A12, MTRNR2L9, ALDH3A2, OR4K17, SLC1A5, BCAS2, TTC29, FOXP4, GUCY1B1, RTN4RL2, SUPT16H,
CCDC80, SGK2, SORD, MIA2, SIGLEC9, JAKMIP3, FBXW10B, RBM41, GLIPR1L2, ALS2, C1S, TBCA, LDHA, CDC25C, C15orf61, ADHFE1, ARF4, BANP, H2BC4, H2AC6, ATP5MC2, TBL1X, OTUD6B, SND1, TMED4,
CASP14, PPP1R14D, CHMP3, EIF4B, STK40, CDC20B, ASPM, FAM107B, RGS3, EMC4, SLC10A7, EHD4, RHEB, SNU13, ZFAND2A, EPSTI1, MRPS23, STAM, B4GALT6, CCDC59, CSNK1G3, SPTA1, BTRC, PLEKHG5, ACYP2,
TDG, NDUFAB1, IQCF1, IMPG1, AP5Z1, CRYM, MAPK1, PLEKHH3, DBF4B, C3AR1, ZSCAN31, TPT1, SLC9C2, SULT2B1, UMAD1, SLC25A27, CYP39A1, INO80B, AP5S1, STX7, AP1AR, CDK14, C12orf57, ZNF543, CIAO2A,
CDH2, BLVRB, COX20, MYG1, ADI1, SIRT4, CHRDL2, DHRS9, CCDC69, SDCCAG8, CEP170, BTN3A3, GABARAPL1, OCA2, CCDC34, PAPOLA, PMVK, PDE4DIP, CIBAR1, UEVLD, TSSK4, NCLN, BPIFA1, RHBDD3, LUZP1,
EWSR1, RNF113B, CLDN25, MIS18A, RTN4, FERMT2, VCP, SCO2, CBR1, AMBRA1, LUC7L2, ZFAND5, TBP, PSMB1, FOSL1, TNFRSF21, H4C7, PYGL, SPTY2D1, MDM2, MYL4, EIF4A3, PCYT1A, MAP2K3, SEC61B,
ALG2, KDM2A, ATXN7, EIF2B3, CCSER2, ZNF335, TMX3, CCDC102B, FMC1-LUC7L2, FMC1, TAF4B, WDFY3, USP8, PDXK, SCAF11, AHSP, FRRS1, EIPR1, PSMA4, VAT1L, ZSCAN2, TRIM38, ALX3, ARHGAP32, GSR,
SEC24D, ZBTB38, GTF2A1, ANKRD40, GNA12, ANXA2R, GNPDA1, NXPE3, FKBP5, MAP2K6, HEYL, SERPIND1, BICDL1, ANKRD61, CHIT1, PSMD14, AHI1, GLUD1, L3HYPDH, RCAN1, PRC1, RAB39B, CLPB, CBX6, WWOX,
ARCN1, ITPKC, SYT2, LRRC47, TESK2, SLC30A5, KMT2D, AFTPH, MRPS21, ARHGEF10, PRKAG2, LOC105372977, POLB, CARD6, NUBP1, PLSCR3, GAPDH, ANKRD1, CRPPA, CCDC12, THEMIS, SSR3, ZNF75A, TIGD7, BATF2,
EPDR1, PSMD3, ELL, APRT, ASAP1, TAF11, JKAMP, CCDC186, SLC30A8, CANX, C3orf86P, VWA3B, TNPO2, SRXN1, CEP120, SLC45A4, FRMD6, BLCAP, ZRANB2, ETV5, SRRM2, H4C4, AAAS, RND1, YPEL5,
HACD2, DPP9, SETD3, SCG3, DENR, BAZ2A, HSPB3, TCIM, SPATA2, ILF2, TUBA1B, GARIN5A, EMC10, PIKFYVE, FMO4, FGF13, PURB, PSMD7, TPSG1, SSNA1, ANAPC2, NNMT, TRIP4, SPART, ACP6,
TLR6, ATP6V0E1, CDV3, KLKB1, TNFSF9, CAMKK1, P3H3, SDCBP2, DST, BEND6, PSMA1, ACVR1, ATP10D, GPR39, PPP1R15A, CCKAR, ATP6V1G1, CHID1, H2BC5, ABI3BP, OR8B4, UBP1, TSPYL1, DSE, CFAP418,
AGTRAP, MAP3K7CL, KRTAP2-3, CSNK1A1, DNAJC2, TRAIP, LRRFIP2, HPF1, PMFBP1, H4C12, RAB21, NUDT13, CSF1, LSM5, UBXN4, WDR74, POFUT1, PLAGL2, TBC1D12, METTL3, ANKS1A, ANKAR, BEST3, MME, H4C3,
CHD4, FHL2, ADSS1, SIRT2, NFKBIB, DNPH1, ZFYVE26, ANXA7, RTL3, MTAP, MTRNR2L10, CALN1, RPP14, HTD2, JADE2, KCTD20, KCTD14, TIAM2, ZNF770, UBC, SNRPB2, STIL, WDR12, CCDC174, NDUFS3,
KBTBD4, ANO6, NDUFS7, RPS6KC1, TUBA1C, C21orf58, LIN54, TEC, PHB2, BRF2, LYVE1, HACL1, BTD, UBAP1, H4C2, KHDC4, CREM, SEPSECS, PCGF5, ATF6B, AMZ2, TLK1, SERP1, EIF2A, CPNE6,
KNL1, SEZ6, CYTH1, GCNT1, TBC1D10B, MYL11, RANBP2, DYSF, MGST3, UBQLN1, TPRA1, MCM2, DGCR6L, LPAR1, ANKRD39, EXO1, CDKL1, LURAP1, HSP90AB1, ACTR1B, APOL2, C1orf198, WDR62, THAP8, ROM1,
EML3, ABHD4, EFCAB11, GBP6, GMCL2, MPRIP, FOXO3, EIF3F, RCL1, AMDHD2, BBS7, MEPE, CDK12, APBB1IP, STAU1, DDX27, THOC3, SHF, SUCLG2, LURAP1L, PTK2B, MS4A12, CD68, RBM7, ISOC2,
C11orf71, PTP4A2, YWHAG, CNTN1, TAF1A, ABCF3, C6, SCAND3, DMTF1, ZCWPW1, MEPCE, OLFM2, MRPS15, EPB41L3, PRKAG1, TM4SF18, FAM168B, NR1D1, CDKN2C, CYP4F3, GABPB1, MT1X, SACK1H, GALK2, KHK,
TMEM106A, STX16, BAIAP2, ZBTB8A, CSTF2T, LAMP1, SRPK1, SACK1E, DNAJC25-GNG10, DNAJC25, H2BC8, H2AC8, COQ7, AKAP19, SEMA4C, H4C11, AP2S1, KRTAP3-3, STAT2, TECR, DNAJB1, IKBKE, GABRR3, TSR3, GNPTG,
TMEM126A, MRPL24, RHOBTB1, TMC7, EDC4, TVP23B, ZNF862, E2F6, WDHD1, SOCS4, TTC23, LRRC28, PSMC1, RPS8, PRPF38A, ORC1, MTRNR2L6, GTF2F1, NUP54, SH3BP4, PAPLN, QTRT2, CCDC191, CCDC86, CAND1,
LARP1, TMEM167B, BCAT1, MAGOHB, SF3A3, SCP2, BIRC2, HNRNPH2, GYPB, GPRASP3, PLPP2, EEF1A1, SCRT1, YWHAE, LARP4, GNAI2, GPRC5B, NUTM2F, POLDIP3, TBC1D17, LRIG2, AKT1S1, RPL27, NDUFB5, MRPL47,
CLEC2B, ETV4, LRIF1, VSIG1, EPC1, ZNG1E, WASHC2C, RBBP5, TMEM212, ALKBH3, THAP12, MXRA8, GVQW3, TSR2, MITF, NCOA7, NPAS4, ABCB8, TMSB4X, PLAA, IFT74, GART, G3BP1, BCL2L13, PGK1,
ELP3, DMAP1, NAV2, JOSD2, SYNGR4, CFLAR, PALB2, DCTN5, ATP6V0A1, NUP107, PPIP5K2, GIN1, ADGRG1, OXSM, NGLY1, BBS10, OR4F3, OR4F29, OR4F16, LTA4H, IGFBP4, CASP4, SF3B5, ZC3H6, IDH3B,
STXBP3, ASNSD1, ASDURF, TCN2, PES1, GOT2, ATF6, ATP2A2, OR8G2P, BORCS6, LINS1, ASB7, SPATA13, NBEAL2, FLCN, OR4X1, ZNFX1, TMPRSS12, HERC1, ZNG1C, ZNF165, PHACTR1, GSN, BRIP1, SEC16B,
PTP4A1, SLC43A1, PPAN-P2RY11, PPAN, ZNF410, NUP214, AFAP1, GLRA3, UCHL1, UBE2E1, TMBIM1, NUTM2G, RMI1, HNRNPK, OR2J3, RBM48, PEX1, ACTA2, OXNAD1, OIP5, NUSAP1, DPH3, ZNF394, ST6GAL2, OSER1,
ZBTB4, POLR2A, MTIF3, ACY1, TMCC2, TRIP6, OAS1, RABGGTB, LENG1, KDM8, TMEM208, FBXL9P, WASHC2A, RPS7, CYREN, PARP2, AHCY, ATG5, DAAM1, HMGN4, POLG, NUFIP2, EPHX1, GIPC2, EIF5A2

Factor: MAFK (MAF bZIP transcription factor K)
